Cell type: Monocyte, Breast, Breast Cancer
Species: Homo sapiens
Database: CellMarker 2.0
Cell Ontology: CL:0000576
Papers: Dissociation of solid tumor tissues with cold active protease for single-cell RNA-seq minimizes conserved collagenase-associated stress responses. Genome biology 2019 (PMID 31623682)
Tissue: Breast
Condition: Breast Cancer

Marker genes (10):
- CD33 (CD33 molecule): experiment (PMID 31623682)
- LAPTM5 (lysosomal protein transmembrane 5): experiment (PMID 31623682)
- CD4 (CD4 molecule): experiment (PMID 31623682)
- VIM (vimentin): experiment (PMID 31623682)
- CD14 (CD14 molecule): experiment (PMID 31623682)
- PTPRC (protein tyrosine phosphatase receptor type C): experiment (PMID 31623682)
- ITGAX (integrin subunit alpha X): experiment (PMID 31623682)
- LYZ (lysozyme): experiment (PMID 31623682)
- FCGR3A (Fc gamma receptor IIIa): experiment (PMID 31623682)
- ITGAM (integrin subunit alpha M): experiment (PMID 31623682)
